microRNA set: protein kinase A binding (GO:0051018)
Species: Homo sapiens
Database: miEAA, GO Annotations indirect mature

microRNAs (498):
hsa-miR-940, hsa-miR-6836-5p, hsa-miR-548au-5p, hsa-let-7b-5p, hsa-miR-92b-3p, hsa-miR-106a-5p, hsa-miR-1277-5p, hsa-miR-6797-5p, hsa-miR-1267, hsa-miR-124-3p, hsa-miR-374b-5p, hsa-miR-6864-5p, hsa-miR-6783-5p, hsa-miR-6773-3p, hsa-miR-1252-5p, hsa-miR-5683, hsa-miR-33a-3p, hsa-miR-4771, hsa-miR-6895-3p, hsa-miR-6820-3p, hsa-miR-548z, hsa-miR-3174, hsa-miR-557, hsa-miR-5089-5p, hsa-miR-548b-5p,
hsa-miR-627-3p, hsa-miR-3660, hsa-miR-4500, hsa-miR-1249-5p, hsa-miR-30a-3p, hsa-miR-5590-3p, hsa-miR-4458, hsa-miR-6893-5p, hsa-miR-4692, hsa-miR-3612, hsa-miR-4746-3p, hsa-miR-507, hsa-miR-196b-3p, hsa-miR-4755-3p, hsa-let-7a-5p, hsa-miR-106b-3p, hsa-miR-1294, hsa-miR-412-3p, hsa-miR-5696, hsa-miR-4438, hsa-let-7g-3p, hsa-miR-4510, hsa-miR-3714, hsa-let-7c-5p, hsa-miR-95-5p,
hsa-miR-1321, hsa-miR-7106-3p, hsa-miR-192-5p, hsa-miR-1273h-5p, hsa-miR-761, hsa-miR-4752, hsa-miR-6752-3p, hsa-miR-6127, hsa-miR-6501-5p, hsa-miR-5194, hsa-miR-5188, hsa-miR-3190-3p, hsa-miR-873-5p, hsa-miR-16-5p, hsa-miR-1224-5p, hsa-miR-30b-3p, hsa-miR-425-5p, hsa-miR-4649-3p, hsa-miR-548y, hsa-miR-3120-3p, hsa-miR-548x-3p, hsa-miR-190a-3p, hsa-miR-26b-5p, hsa-miR-4261, hsa-miR-4672,
hsa-miR-6831-3p, hsa-miR-1827, hsa-miR-3610, hsa-miR-590-3p, hsa-miR-605-3p, hsa-miR-215-5p, hsa-miR-6130, hsa-miR-335-5p, hsa-miR-8074, hsa-miR-582-3p, hsa-miR-548aq-5p, hsa-miR-24-3p, hsa-miR-1253, hsa-miR-548ad-5p, hsa-miR-328-3p, hsa-miR-367-5p, hsa-miR-4524b-3p, hsa-miR-650, hsa-miR-7106-5p, hsa-miR-6887-3p, hsa-miR-143-5p, hsa-miR-7-5p, hsa-miR-31-5p, hsa-miR-1-3p, hsa-miR-129-5p,
hsa-miR-548bb-3p, hsa-miR-383-3p, hsa-miR-6511a-5p, hsa-miR-3658, hsa-miR-3118, hsa-miR-4747-5p, hsa-miR-3609, hsa-miR-6733-5p, hsa-miR-4694-3p, hsa-miR-6770-5p, hsa-miR-6818-5p, hsa-miR-6812-3p, hsa-miR-6833-5p, hsa-miR-4270, hsa-miR-30d-3p, hsa-miR-4294, hsa-miR-4264, hsa-let-7f-5p, hsa-miR-101-3p, hsa-miR-34a-5p, hsa-miR-580-3p, hsa-miR-466, hsa-miR-1304-3p, hsa-miR-181a-5p, hsa-miR-363-3p,
hsa-miR-615-3p, hsa-miR-877-3p, hsa-miR-19a-3p, hsa-miR-548ae-3p, hsa-miR-4300, hsa-miR-423-5p, hsa-miR-216b-3p, hsa-miR-5586-3p, hsa-let-7e-5p, hsa-miR-6828-5p, hsa-miR-548d-3p, hsa-miR-4691-3p, hsa-miR-6126, hsa-miR-6734-5p, hsa-miR-8064, hsa-miR-1303, hsa-miR-548am-3p, hsa-miR-4487, hsa-miR-548ac, hsa-miR-195-5p, hsa-miR-4790-3p, hsa-miR-548ah-5p, hsa-miR-670-3p, hsa-miR-4781-3p, hsa-miR-6749-3p,
hsa-miR-6739-3p, hsa-miR-4695-5p, hsa-miR-1236-5p, hsa-miR-3184-5p, hsa-miR-6505-5p, hsa-miR-148a-3p, hsa-miR-588, hsa-miR-1250-3p, hsa-miR-484, hsa-miR-122-5p, hsa-miR-4276, hsa-miR-6511b-5p, hsa-miR-5585-3p, hsa-miR-6780b-5p, hsa-miR-675-5p, hsa-miR-4690-5p, hsa-miR-6754-3p, hsa-miR-548f-5p, hsa-miR-4526, hsa-miR-6758-5p, hsa-miR-548t-3p, hsa-miR-1251-3p, hsa-miR-6778-3p, hsa-miR-196b-5p, hsa-miR-30c-5p,
hsa-miR-1180-3p, hsa-miR-4635, hsa-miR-6817-3p, hsa-miR-214-5p, hsa-miR-218-5p, hsa-miR-548ak, hsa-miR-3614-5p, hsa-miR-3157-5p, hsa-miR-4646-3p, hsa-miR-3177-5p, hsa-miR-106b-5p, hsa-miR-548a-5p, hsa-miR-32-5p, hsa-miR-3677-5p, hsa-miR-3934-3p, hsa-miR-6832-5p, hsa-miR-548aj-5p, hsa-miR-194-3p, hsa-miR-1178-3p, hsa-miR-1307-3p, hsa-miR-4716-5p, hsa-miR-583, hsa-miR-6744-3p, hsa-miR-3650, hsa-miR-6779-5p,
hsa-miR-548aa, hsa-miR-382-5p, hsa-miR-548s, hsa-miR-23b-3p, hsa-miR-656-3p, hsa-miR-6728-5p, hsa-miR-4725-3p, hsa-miR-3185, hsa-miR-4789-3p, hsa-miR-1910-5p, hsa-miR-4304, hsa-miR-5003-3p, hsa-miR-193b-3p, hsa-miR-5196-5p, hsa-miR-6876-3p, hsa-miR-182-5p, hsa-miR-6734-3p, hsa-miR-744-3p, hsa-miR-196a-5p, hsa-miR-8055, hsa-miR-4677-5p, hsa-miR-6072, hsa-miR-541-3p, hsa-miR-6847-3p, hsa-miR-7974,
hsa-miR-5589-3p, hsa-miR-15b-5p, hsa-miR-504-3p, hsa-miR-193b-5p, hsa-miR-548as-5p, hsa-miR-4466, hsa-miR-920, hsa-miR-7156-5p, hsa-miR-6739-5p, hsa-miR-17-5p, hsa-miR-4478, hsa-miR-6129, hsa-miR-3689a-3p, hsa-miR-181b-5p, hsa-miR-548g-5p, hsa-miR-4435, hsa-miR-1914-3p, hsa-miR-548d-5p, hsa-miR-4768-5p, hsa-miR-526b-3p, hsa-miR-193a-5p, hsa-miR-3686, hsa-miR-6891-3p, hsa-miR-6873-5p, hsa-miR-5582-5p,
hsa-miR-5692a, hsa-miR-548bb-5p, hsa-miR-548az-5p, hsa-miR-8485, hsa-miR-1244, hsa-miR-205-5p, hsa-miR-3680-3p, hsa-miR-519e-5p, hsa-miR-548ap-5p, hsa-miR-6719-3p, hsa-miR-603, hsa-miR-197-3p, hsa-miR-6844, hsa-let-7c-3p, hsa-miR-4286, hsa-miR-8054, hsa-miR-3615, hsa-miR-6721-5p, hsa-miR-766-3p, hsa-miR-4279, hsa-miR-18a-5p, hsa-miR-1257, hsa-miR-5698, hsa-miR-3155b, hsa-miR-7151-3p,
hsa-miR-20a-5p, hsa-miR-142-5p, hsa-miR-654-5p, hsa-miR-93-5p, hsa-miR-548h-5p, hsa-miR-125a-5p, hsa-miR-548j-5p, hsa-miR-298, hsa-miR-9500, hsa-miR-6513-5p, hsa-miR-4695-3p, hsa-miR-3667-3p, hsa-miR-4424, hsa-miR-548i, hsa-miR-7113-3p, hsa-miR-4512, hsa-miR-335-3p, hsa-miR-6780a-5p, hsa-miR-183-5p, hsa-miR-33a-5p, hsa-miR-6741-3p, hsa-miR-3671, hsa-miR-3191-5p, hsa-miR-548j-3p, hsa-miR-4711-3p,
hsa-miR-3689c, hsa-miR-4477a, hsa-miR-1343-5p, hsa-miR-548av-5p, hsa-miR-339-5p, hsa-miR-6811-5p, hsa-miR-6514-3p, hsa-miR-592, hsa-miR-4433b-5p, hsa-miR-1238-3p, hsa-miR-3187-3p, hsa-miR-3929, hsa-let-7d-5p, hsa-miR-638, hsa-miR-876-5p, hsa-miR-362-3p, hsa-miR-493-5p, hsa-miR-1228-3p, hsa-miR-19b-3p, hsa-miR-548aw, hsa-miR-374a-5p, hsa-let-7a-2-3p, hsa-miR-4524a-3p, hsa-miR-6795-3p, hsa-miR-548k,
hsa-miR-195-3p, hsa-miR-7977, hsa-miR-6073, hsa-miR-875-3p, hsa-miR-3941, hsa-miR-1468-3p, hsa-miR-324-3p, hsa-miR-128-3p, hsa-miR-451b, hsa-miR-222-3p, hsa-miR-548aj-3p, hsa-miR-30e-3p, hsa-miR-4287, hsa-miR-4273, hsa-miR-4739, hsa-miR-6811-3p, hsa-miR-138-5p, hsa-miR-4766-5p, hsa-miR-664b-3p, hsa-miR-4423-5p, hsa-miR-548x-5p, hsa-miR-4701-5p, hsa-miR-4493, hsa-miR-4311, hsa-miR-6755-3p,
hsa-miR-204-5p, hsa-miR-6738-5p, hsa-miR-3944-5p, hsa-miR-3164, hsa-miR-6856-5p, hsa-miR-6873-3p, hsa-miR-181d-5p, hsa-miR-15a-5p, hsa-miR-92a-3p, hsa-miR-5591-5p, hsa-miR-1909-3p, hsa-miR-4307, hsa-miR-4638-5p, hsa-miR-3173-3p, hsa-miR-214-3p, hsa-miR-6792-3p, hsa-miR-329-3p, hsa-miR-518a-5p, hsa-miR-199a-5p, hsa-miR-1910-3p, hsa-miR-548ay-5p, hsa-miR-455-3p, hsa-miR-548ah-3p, hsa-miR-4282, hsa-miR-7110-3p,
hsa-miR-548am-5p, hsa-miR-186-5p, hsa-miR-6832-3p, hsa-miR-4685-3p, hsa-miR-626, hsa-miR-548ar-5p, hsa-miR-20b-5p, hsa-miR-4756-5p, hsa-miR-3689b-3p, hsa-miR-202-3p, hsa-miR-548t-5p, hsa-miR-106a-3p, hsa-miR-146a-5p, hsa-miR-10a-3p, hsa-miR-215-3p, hsa-miR-4271, hsa-miR-6077, hsa-miR-4742-3p, hsa-miR-6826-3p, hsa-miR-4514, hsa-miR-367-3p, hsa-miR-4668-5p, hsa-miR-7852-3p, hsa-miR-5093, hsa-miR-6722-3p,
hsa-miR-4284, hsa-miR-3619-5p, hsa-miR-629-3p, hsa-miR-4778-5p, hsa-miR-4691-5p, hsa-miR-1276, hsa-miR-96-3p, hsa-miR-6758-3p, hsa-miR-6754-5p, hsa-miR-519d-3p, hsa-miR-4713-5p, hsa-miR-8057, hsa-miR-6133, hsa-miR-548l, hsa-miR-375-3p, hsa-miR-4696, hsa-miR-3622b-5p, hsa-miR-3675-3p, hsa-miR-559, hsa-miR-548h-3p, hsa-miR-6799-5p, hsa-miR-548w, hsa-miR-181c-5p, hsa-miR-548aq-3p, hsa-miR-548n,
hsa-miR-450b-3p, hsa-miR-6833-3p, hsa-miR-5580-3p, hsa-miR-331-3p, hsa-miR-4775, hsa-miR-3153, hsa-miR-6079, hsa-miR-1233-5p, hsa-miR-579-3p, hsa-miR-4441, hsa-miR-411-5p, hsa-miR-668-3p, hsa-miR-548m, hsa-miR-6728-3p, hsa-miR-6132, hsa-miR-153-5p, hsa-miR-548c-5p, hsa-miR-5571-5p, hsa-miR-149-5p, hsa-miR-4709-3p, hsa-miR-4711-5p, hsa-miR-4504, hsa-miR-6730-3p, hsa-miR-6808-5p, hsa-miR-155-5p,
hsa-miR-409-3p, hsa-miR-6726-5p, hsa-miR-134-5p, hsa-miR-6891-5p, hsa-miR-515-5p, hsa-miR-4797-5p, hsa-miR-548ae-5p, hsa-miR-511-5p, hsa-miR-3155a, hsa-miR-98-5p, hsa-miR-505-5p, hsa-miR-548ap-3p, hsa-miR-769-3p, hsa-miR-6499-3p, hsa-miR-495-5p, hsa-miR-4687-3p, hsa-let-7i-5p, hsa-miR-671-5p, hsa-miR-4302, hsa-miR-548b-3p, hsa-miR-7856-5p, hsa-miR-152-3p, hsa-miR-148b-3p, hsa-miR-27a-3p, hsa-miR-184,
hsa-miR-130b-3p, hsa-miR-548ab, hsa-miR-548o-5p, hsa-miR-1281, hsa-miR-527, hsa-let-7g-5p, hsa-miR-3167, hsa-miR-582-5p, hsa-miR-921, hsa-miR-887-5p, hsa-miR-6778-5p, hsa-miR-4757-5p, hsa-miR-939-5p, hsa-miR-16-2-3p, hsa-miR-199b-5p, hsa-miR-1182, hsa-miR-211-5p, hsa-miR-3925-3p, hsa-miR-6830-3p, hsa-miR-483-5p, hsa-miR-25-3p, hsa-miR-4796-3p, hsa-miR-450b-5p
